Organism: Homo sapiens
Source: Harmonizome dataset CTD Gene-Chemical Interactions
Set type: chemical
Association: gene-chemical associations by manual literature curation
Measurement: association by literature curation

Genes (15):
TNF, TERT, MPO, IL4, CRP, IL13, ALB, HLA-C, MMP9, GFAP, ABCG2, HLA-B, IFNG, SYP, ADH1A

Gene set: abacavir
Link: http://ctdbase.org/detail.go?type=chem&acc=C106538
